microRNA set: PHLPP1
Species: Homo sapiens
Database: miEAA, miRTarBase mature

microRNAs (26):
- hsa-miR-1279
- hsa-miR-1307-3p
- hsa-miR-141-3p
- hsa-miR-15a-5p
- hsa-miR-17-5p
- hsa-miR-18a-5p
- hsa-miR-190a-5p
- hsa-miR-19a-3p
- hsa-miR-200b-3p
- hsa-miR-224-5p
- hsa-miR-3127-5p
- hsa-miR-331-3p
- hsa-miR-3679-3p
- hsa-miR-375-3p
- hsa-miR-4422
- hsa-miR-4446-5p
- hsa-miR-4495
- hsa-miR-484
- hsa-miR-495-3p
- hsa-miR-5688
- hsa-miR-6835-3p
- hsa-miR-7-1-3p
- hsa-miR-7-2-3p
- hsa-miR-7112-3p
- hsa-miR-877-5p
- hsa-miR-92a-3p
